Myeloid progenitor cell, Bone
Mus musculus, CellMarker 2.0

Cell Ontology: CL:0000839
Papers: Single-cell analysis of mixed-lineage states leading to a binary cell fate choice. Nature 2016 (PMID 27580035)
Tissue: Bone
Condition: normal

Marker genes (4):
- Sgms2 (sphingomyelin synthase 2): single-cell sequencing (PMID 27580035)
- Kcnip3 (Kv channel interacting protein 3, calsenilin): single-cell sequencing (PMID 27580035)
- Med21 (mediator complex subunit 21): single-cell sequencing (PMID 27580035)
- Tfec (transcription factor EC): single-cell sequencing (PMID 27580035)
